Hepatorenocardiac degenerative fibrosis
Homo sapiens, Orphanet rare diseases and associated genes

Identifier: ORPHA:726824
Parent terms: is a Syndrome associated with hypertrophic cardiomyopathy; is a Genetic cystic renal disease; is a Genetic parenchymatous liver disease; is a Ciliopathy

Associated genes (1):
- TULP3 (TUB like protein 3): disease-causing germline mutation(s), PMID:35397207 PMID:40579123
